Organism: Mus musculus
Source: Enrichr library MGI Mammalian Phenotype Level 4 2024
Set type: genes associated with a phenotype
Resource: http://www.informatics.jax.org/

Genes (27):
- Adrm1 (adhesion regulating molecule 1 26S proteasome ubiquitin receptor)
- Bhlhe40 (basic helix-loop-helix family, member e40)
- Cdkn1b (cyclin dependent kinase inhibitor 1B)
- Cdkn2a (cyclin dependent kinase inhibitor 2A)
- Cdkn2c (cyclin dependent kinase inhibitor 2C)
- Cish (cytokine inducible SH2-containing protein)
- Cyld (CYLD lysine 63 deubiquitinase)
- Erap1 (endoplasmic reticulum aminopeptidase 1)
- Foxn1 (forkhead box N1)
- HLA-DQA1
- Il10 (interleukin 10)
- Il2rg (interleukin 2 receptor, gamma chain)
- Klf13 (Kruppel-like transcription factor 13)
- Lcn2 (lipocalin 2)
- Lgals9 (lectin, galactose binding, soluble 9)
- Nfatc2 (nuclear factor of activated T cells, cytoplasmic, calcineurin dependent 2)
- Ptpn22 (protein tyrosine phosphatase, non-receptor type 22 (lymphoid))
- Pttg1 (pituitary tumor-transforming gene 1)
- Rnasel (ribonuclease L (2', 5'-oligoisoadenylate synthetase-dependent))
- Sac3d1 (SAC3 domain containing 1)
- Soat1 (sterol O-acyltransferase 1)
- Stk4 (serine/threonine kinase 4)
- Tbata (thymus, brain and testes associated)
- Tnfsf10 (tumor necrosis factor (ligand) superfamily, member 10)
- Ttc9 (tetratricopeptide repeat domain 9)
- Vdr (vitamin D (1,25-dihydroxyvitamin D3) receptor)
- Zfp14 (zinc finger protein 14)

Gene list: Thymus Hyperplasia MP:0000708
